# TRMT44

Organism: Homo sapiens
Source: miEAA, NPInter mature

microRNAs (4):
hsa-miR-155-3p, hsa-miR-217-5p, hsa-miR-3681-3p, hsa-miR-665
